Organism: Homo sapiens
Source: miEAA, miRTarBase mature

microRNAs (115):
hsa-miR-548at-5p, hsa-miR-3916, hsa-miR-17-5p, hsa-miR-301a-3p, hsa-miR-4528, hsa-miR-4775, hsa-miR-148a-3p, hsa-miR-130a-3p, hsa-miR-548c-3p, hsa-miR-3665, hsa-miR-5011-5p, hsa-miR-143-5p, hsa-miR-3529-5p, hsa-miR-1178-3p, hsa-miR-4500, hsa-miR-98-5p, hsa-miR-548f-5p, hsa-miR-586, hsa-miR-25-3p, hsa-miR-1277-5p, hsa-miR-367-3p, hsa-miR-1248, hsa-miR-329-3p, hsa-miR-4799-3p, hsa-miR-190a-3p,
hsa-miR-1286, hsa-miR-4295, hsa-miR-223-3p, hsa-miR-3646, hsa-miR-4650-3p, hsa-miR-548e-5p, hsa-miR-622, hsa-miR-92a-3p, hsa-miR-27b-3p, hsa-miR-657, hsa-let-7i-5p, hsa-let-7b-5p, hsa-miR-4451, hsa-miR-1468-3p, hsa-miR-19a-3p, hsa-miR-6868-3p, hsa-miR-4722-5p, hsa-miR-548aw, hsa-miR-106b-5p, hsa-miR-1237-3p, hsa-miR-561-3p, hsa-miR-3666, hsa-miR-27a-3p, hsa-miR-526b-3p, hsa-miR-93-5p,
hsa-miR-4458, hsa-miR-152-3p, hsa-miR-5588-5p, hsa-let-7a-5p, hsa-let-7d-5p, hsa-miR-3128, hsa-miR-128-3p, hsa-miR-3125, hsa-miR-7-2-3p, hsa-miR-106a-5p, hsa-miR-548aj-5p, hsa-miR-363-3p, hsa-miR-4697-3p, hsa-let-7e-5p, hsa-miR-5688, hsa-miR-3169, hsa-miR-548g-5p, hsa-miR-4720-5p, hsa-miR-142-3p, hsa-miR-6868-5p, hsa-miR-1256, hsa-miR-3681-3p, hsa-miR-329-5p, hsa-miR-552-5p, hsa-miR-454-3p,
hsa-miR-19b-3p, hsa-miR-148b-3p, hsa-miR-548x-5p, hsa-miR-301b-3p, hsa-let-7f-5p, hsa-miR-4678, hsa-miR-216a-3p, hsa-miR-32-5p, hsa-miR-495-3p, hsa-miR-362-3p, hsa-miR-5681b, hsa-miR-590-3p, hsa-miR-5683, hsa-miR-130b-3p, hsa-miR-519c-3p, hsa-miR-7-1-3p, hsa-miR-323a-3p, hsa-miR-1193, hsa-let-7c-5p, hsa-miR-519a-3p, hsa-miR-4735-5p, hsa-miR-520h, hsa-miR-3944-5p, hsa-miR-1252-3p, hsa-miR-548p,
hsa-miR-520g-3p, hsa-miR-873-5p, hsa-miR-20a-5p, hsa-miR-877-5p, hsa-miR-202-3p, hsa-miR-20b-5p, hsa-miR-379-5p, hsa-miR-519d-3p, hsa-miR-6859-5p, hsa-miR-92b-3p, hsa-miR-4740-5p, hsa-miR-302c-5p, hsa-let-7g-5p, hsa-miR-519b-3p, hsa-miR-2392

microRNA set: WASL
